Smarca1 (SNF2 related chromatin remodeling ATPase 1)
Mus musculus, RegNetwork

Targets (2):
- Ewsr1 (Ewing sarcoma breakpoint region 1)
- Baz1a (bromodomain adjacent to zinc finger domain 1A)
